Organism: Homo sapiens
Source: ChEA3 tissue library, cervix
Content: genes co-expressed with the factor in samples of this tissue

Co-expressed genes (300):
ZNF414, RP11-38O23.4, BTBD9, KCNJ3, RPS6KA6, PEAK3, SDC3, PTGIR, CD47, EYA1, RP11-217O12.1, CSF2RA, FBXO48, PCDH9, DPPA4, GPR85, HS3ST3B1, CABYR, HEPACAM, ZNF688, PDGFA, SCYL3, GABBR2, CRB1, CCR4,
AICDA, RP11-354K4.1, SYT14, MARVELD2, SHOX, RP11-113I24.1, MARVELD3, KLLN, MORN3, CCNB3P1, CNKSR2, SLC3A1, FRMPD1, TRMT9B, NT5DC3, LIPH, HOXA5, ZNF280B, RP11-347C12.3, LANCL3, DAW1, NANOG, RP11-15G8.1, CAMK2B, DNMT3A,
VRK3, IL5RA, RSRC1, AARD, GRM3, PARD6B, UBTFL9, RBFOX3, CELF4, TSLIG1, CD226, CTSW, AC010287.1, RP11-93O17.2, HIF3A, GALM, RPGRIP1, CHST5, SLC29A4, TNFSF13B, BCDIN3D, TPH1, ZNF660, RBPJ, RSKR,
C16orf54, SNRNP35, RP11-451G4.2, AARS1P1, ABC12-47043100G14.2, ABC9-43961700F1.1, ABCB10P1, ABHD17AP8, AC002127.2, AC004386.3, AC004866.1, AC005042.1, AC005176.3, AC005357.1, AC005626.3, AC006070.12, AC006133.3, AC006133.7, AC006328.1, AC006335.10, AC006335.6, AC006366.3, AC006390.4, AC006445.1, AC006499.9,
AC006987.5, AC006989.2, AC007115.3, AC007274.2, AC007274.5, AC007322.1, AC007322.3, AC007322.5, AC007322.7, AC007742.3, AC007967.3, AC007967.4, AC008173.1, AC008622.1, AC008641.1, AC008746.10, AC008984.5, AC009121.1, AC009161.1, AC009237.13, LINC03052, AC009237.4, AC009237.5, AC009237.6, AC009491.1,
AC009491.2, AC009494.3, AC009892.2, AC009892.5, AC009892.9, AC009947.2, AC009965.1, AC010086.5, AC010141.1, AC010141.4, AC010141.6, AC010141.8, AC010153.3, AC010518.2, AC010518.3, AC010655.1, AC010731.6, AC011233.2, AC011380.1, AC011998.2, AC012005.2, AC012075.1, AC012363.1, AC013269.5, AC013442.1,
AC016694.2, AC016734.1, AC016907.2, AC016991.1, AC017019.1, AC018880.2, AC018892.8, AC018902.1, AC019185.3, AC022210.1, AC023128.2, AC023274.4, AC023274.6, AC024361.1, AC026449.1, AC037482.2, AC053503.2, AC055866.1, AC062016.1, AC063956.1, AC063956.2, AC068135.1, AC068287.1, AC069499.1, AC073130.2,
AC078899.4, AC079767.3, AC083939.1, AC084121.14, AC087499.8, AC087651.1, AC087651.2, AC091069.1, AC091304.1, AC092421.1, AC092601.1, AC092628.3, AC097463.2, AC098784.1, AC103563.2, AC103563.6, AC104389.1, AC104389.2, AC104581.1, AC105009.1, AC106883.1, AC114755.2, AC126407.1, AC127391.3, AC133104.2,
AC136896.2, AC151960.1, ACTR3BP1, ACTR3BP6, AE000659.41, AE000660.21, AF196972.10, AF228730.13, AF254982.2, AGGF1P5, AGGF1P6, AGKP1, AL049872.1, AL135842.1, AL138751.1, AL158839.1, AL162426.1, AL356135.1, AL645922.1, ALDH7A1P3, ALDH7A1P4, AMELY, AP000244.11, AP000350.8, AP000435.3,
AP000457.2, AP000567.27, AP001506.1, AP001888.1, APOBEC3AP1, ARAFP1, ARAFP3, ARL2BPP8, ARSDP1, ARSFP1, ATG4AP1, ATP5F1AP8, ATP5F1EP1, ATP5MGP5, ATP6V0E1P4, AZU1P1, BNIP3P18, BNIP3P2, BNIP3P23, BNIP3P31, BNIP3P34, BPY2, BPY2B, BPY2C, BPY2DP,
BRK1P2, LINC02914, C1QL1P1, CDRT15P5, C2orf69P3, C2orf69P4, CDRT15P2, CDX4, CDY1, CDY10P, CDY11P, CDY12P, CDY13P, CDY14P, CDY15P, CDY17P, CDY18P, CDY19P, CDY1B, CDY20P, CDY22P, CDY23P, CDY2A, CDY2B, CDY3P,
CDY4P, CDY5P, CDY6P, CDY8P, CDY9P, CEACAMP3, CFTRP1, CFTRP2, CFTRP3, CH17-184J24.2, CH17-184J24.3, CH17-184J24.4, CH17-212P11.6, CH17-220P3.1, CH17-220P3.2, CH17-220P3.3, CH17-223I5.1, CH17-223I5.10, CH17-223I5.7, CH17-60O17.1, CH17-60O17.6, CHEK2P4, CLUHP1, CLUHP2, CNN2P11

Transcription factor: ARID3A (AT-rich interaction domain 3A)
